GO term: response to oxygen-glucose deprivation
Species: Canis lupus familiaris
Database: Gene Ontology annotations
Description: Any process that results in a change in state or activity of a cell or an organism (in terms of movement, secretion, enzyme production, gene expression, etc.) as a result of the deprivation of oxygen and glucose.
Identifier: GO:0090649
Synonyms: response to OGD
Parent terms: is a response to nutrient levels; is a response to decreased oxygen levels
Aspect: biological process
Evidence codes: IEA electronic annotation

Genes annotated directly (1):
- NPPC (natriuretic peptide C): involved in, IEA
